Disease: Bardet-Biedl syndrome 17
Species: Homo sapiens
Database: Alliance of Genome Resources disease annotations
Description: A Bardet-Biedl syndrome that has material basis in homozygous or compound heterozygous mutation in the LZTFL1 gene on chromosome 3p21.
Identifier: DOID:0110139
Synonyms: BBS17; LZTFL1-RELATED CONDITION
Parent terms: is a Bardet-Biedl syndrome
Evidence codes: IAGP association of genotype and phenotype; IEA electronic annotation

Associated genes (1):
- LZTFL1 (leucine zipper transcription factor like 1): implicated, IAGP | implicated via orthology, IEA based on Lztfl1 (Mmu)
